nuclear type mitochondrial complex I deficiency 33
Xenopus tropicalis, Alliance of Genome Resources disease annotations

A nuclear type mitochondrial complex I deficiency that has material basis in homozygous or compound heterozygous mutation in the NDUFA6 gene on chromosome 22q13.2.

Identifier: DOID:0112097
Synonyms: MC1DN33
Parent terms: is a autosomal recessive disease; is a nuclear type mitochondrial complex I deficiency
Evidence codes: IEA electronic annotation

Associated genes (1):
- ndufa6 (NADH:ubiquinone oxidoreductase subunit A6): implicated via orthology, IEA based on NDUFA6 (Hsa)
